# Delayed onset bleeding

Organism: Homo sapiens
Source: Human Phenotype Ontology gene annotations

Abnormal bleeding related to a procedure or trauma which does not start at the time of the initial insult, but after delay by at least 24 hours.

Genes with this phenotype in their diseases (2):
- F13A1 (coagulation factor XIII A chain): Congenital factor XIII deficiency (ORPHA:331, occasional)
- F13B (coagulation factor XIII B chain): Congenital factor XIII deficiency (ORPHA:331, occasional)

Identifier: HP:0040232
Parent terms: is a Abnormal onset of bleeding
